Transcription factor: ZNF585A (zinc finger protein 585A)
Species: Homo sapiens
Database: ChEA3 tissue library, colon
Content: genes co-expressed with the factor in samples of this tissue

Co-expressed genes (300):
RP4-775D17.1, CCDC144BP, ZNF480, ATP5F1AP10, HMGB3P2, NOPCHAP1, KCNV1, TMEM213, IFNW1, PPIAL4G, RP11-407P18.1, AP002962.1, LDHAL6CP, HYDIN, CACNB4, ANKUB1, POTEC, SEC14L3, OR5AK3P, APOL4, ANKRD20A19P, FAR2P1, ATP8A2P3, RP11-574M7.1, EPPIN,
TTC34, FAM47E, TPTEP1, MGAT4EP, C18orf63, AC008072.1, EFHC1, CCDC169, DEFB108B, ANKRD20A8P, MAGI2, EFCAB6, PPP3R2, MTND5P30, ZNF365, SPTA1, TRAPPC3L, ZC3H11D, TRIM49B, DCAF4L2, TMPRSS12, CTC-441N14.4, CCDC83, HTN1, RP11-368N21.1,
B3GALNT1P1, ANKRD30A, SLFN12L, RPL7P34, FBXO15, INO80C, HTRA4, RP11-484L7.2, RP11-68D16.1, NTRK3, BLACE, SPTLC3, PPP5D1P, TNR, MTRFR, CTC-429C10.7, ACCSL, FGF13, AKR1B15, RP1-91J24.1, KLF17, CTB-31N19.4, CFAP69, TPTE, ERVW-1,
GLIPR1L2, FYB2, RP11-678L1.1, RPS4XP5, RP5-1000K24.2, CEACAMP10, RP11-812D23.1, ADAMTS16, PNLIPRP1, ZNF285, RPL17P45, MGAT4C, IFIT6P, ANKRD20A3P, RP11-726G23.12, CSMD3, PARP15, TNN, DELEC1, DUX4L37, TCTN1, CCDC122, IZUMO1, FRG2LP, CRYBB2P1,
CCNQP1, IQCF3, DEFB107B, TIGD1, TPH2, EFCAB3, AC009474.1, AC097533.1, NXNL2, ZNF774, CXXC4, ZSCAN30, HINFP, CYP46A1, SLC7A14, ZYG11A, CCDC144A, ALG11, CTCFL, SLC5A4P1, RNF19BPY, ADAM32, ZYG11AP1, C8orf34, SV2C,
SPATA6L, ZNF471, LINC02914, PCDHA4, CPN2, RP11-460B17.1, KLRD1, MYO16, TOGARAM2, Z84721.4, RPL6P9, SSR1P2, FAM241A, OR5AC4P, GALR1, RP11-163O19.16, DYNAP, TLR12P, PDE4DIP, CLN5, CYB5R4, ADCY2, ZP2, LINC02898, AC004076.7,
RP11-429P3.2, OPRM1, SRD5A1, CFAP251, UNC5D, TMEM225, SLC24A2, ZNF382, PAAF1, DEFB107A, SSTR2, ZNF37A, SPEF2, L2HGDH, GTF2IP7, OR4D1, FREM3, ZNF571, OLA1P3, CYB5R5, ZSWIM5P3, TECRL, PGBD4P2, INTU, MTCYBP20,
ELMO2P1, RP11-119H12.3, SLC22A25, ACSM2A, SYCP1, OR2G3, RP11-455G16.1, RGSL1, KCNMB3, AC073387.2, TMPRSS11B, RP11-560O20.1, RP11-9J18.1, DRD3, PRAMEF6, EIF3EP2, CYB5AP4, FAM228B, AP4S1, UBE2D3P4, FTO, CTD-2045M21.1, ANKRD20A5P, ZNF780A, KRT16P4,
NFX1, BEND6, GCSAML, ZNF542P, RP11-749H20.3, SULT1C5P, CRPPA, PLEKHA1, SLC1A6, GPR137C, LCLAT1, CCDC30, RP11-257I8.1, ASPA, PGBD2, SLC12A3, KCNB1, ZNF493, ZNF445, ZAN, RP11-355B11.1, TCAF2, GRM7, MEIG1, MTND6P9,
ZNF568, TMC2, ERICH3, ANKLE1, OR8B7P, ZNF233, MTCO1P49, KRTAP5-7, ZFP42, PRDM7, RPL22P22, GRM1, SLITRK5, SUCLG2P4, RP11-325K19.2, PTCHD3, ALPK1, BNIP3P41, ADAM3A, SHC4, NANOG, RP11-507M3.1, LINC00680, NPM1P52, RP5-1063M23.3,
HMGB3P3, KIR3DX1, RBM22P13, CGA, LINC00933, RFPL4AP1, NPM1P11, MCF2L2, TEX9, DRC8, MIPOL1, UNC80, FXNP1, OR5BR1P, ALG14, APELA, RP11-453N18.1, GRIN2A, ZNF670-ZNF695, UNC13C, TEX35, GBP6, CRISP1, ARHGAP28, RPAP2,
TRIM64B, ACBD7, PRDM5, MEIOC, ACTG1P9, ZNF470, SCART1, NENFP2, RP11-204E4.4, ZNF675, RP11-794P6.2, RP11-766F14.2, ORC4, MLECP1, CAPS2, KYNU, CASP14, RP11-58E21.1, KLF8, OR52Q1P, XAF1, CNBD1, TRPM3, WHAMMP3, CECR7
